Sucrase-Isomaltase Deficiency
Homo sapiens, PathWhiz, Enrichment Map gene sets

Identifier: PW122101

Genes (14):
GYS2, SI, AGL, PGM2L1, GCK, PGM1, UGDH, HK2, Ugt2b1, GUSB, GPI, Amy2, PYGL, UGP2
